GO term: ubiquitin-dependent protein catabolic process via the N-end rule pathway
Species: Bos taurus
Database: Gene Ontology annotations
Description: The chemical reactions and pathways resulting in the breakdown of a protein or peptide covalently tagged with ubiquitin, via the N-end rule pathway. In the N-end rule pathway, destabilizing N-terminal residues (N-degrons) in substrates are recognized by E3 ligases (N-recognins), whereupon the substrates are linked to ubiquitin and then delivered to the proteasome for degradation.
Identifier: GO:0071596
Synonyms: ubiquitin-dependent protein breakdown via the N-end rule pathway; ubiquitin-dependent protein catabolism via the N-end rule pathway; ubiquitin-dependent protein degradation via the N-end rule pathway
Parent terms: is a proteasome-mediated ubiquitin-dependent protein catabolic process
Aspect: biological process
Evidence codes: IBA biological aspect of ancestor; IEA electronic annotation

Genes annotated directly (5):
- UBR4 (ubiquitin protein ligase E3 component n-recognin 4): involved in, IEA
- UBR2 (ubiquitin protein ligase E3 component n-recognin 2): involved in, IEA; IBA
- UBR1 (ubiquitin protein ligase E3 component n-recognin 1): involved in, IEA; IBA
- UBR3 (ubiquitin protein ligase E3 component n-recognin 3): involved in, IEA; IBA
- ATE1 (arginyltransferase 1): involved in, IEA
